Organism: Bos taurus
Source: Gene Ontology annotations
Aspect: biological process
Evidence codes: IEA electronic annotation; ISS sequence or structural similarity

Genes annotated directly (3):
- KPNB1 (karyopherin subunit beta 1): involved in, IEA
- SNUPN (snurportin 1): involved in, ISS; IEA
- TPR (translocated promoter region, nuclear basket protein): involved in, IEA

Further genes annotated to more specific terms (1):
RAN

GO term: RNA import into nucleus
The import of RNA from the cytoplasm to the nucleus.
Identifier: GO:0006404
Synonyms: RNA import into cell nucleus; RNA transport from cytoplasm to nucleus; RNA-nucleus import
Parent terms: is a RNA transport; is a import into nucleus
Child terms with annotated genes: snRNA import into nucleus (2)
